# Dendritic cell, Ovary

Organism: Homo sapiens
Source: CellMarker 2.0
Tissue: Ovary
Condition: normal

Marker genes (3):
- CD1C (CD1c molecule): experiment (PMID 34238352)
- CD207 (CD207 molecule): experiment (PMID 34238352)
- CLEC9A (C-type lectin domain containing 9A): experiment (PMID 34238352)

Cell Ontology: CL:0000451
Papers: High-grade serous tubo-ovarian cancer refined with single-cell RNA sequencing: specific cell subtypes influence survival and determine molecular subtype classification. Genome medicine 2021 (PMID 34238352)
